regulation of postsynaptic specialization assembly
Homo sapiens, Harmonizome dataset SynGO Synaptic Gene Annotations

Set type: biological term
Association: gene-biological terms associations from curated gene annotations
Measurement: association by literature curation

Genes (9):
- ABL1 (ABL proto-oncogene 1, non-receptor tyrosine kinase)
- GAP43 (growth associated protein 43)
- NPTXR (neuronal pentraxin receptor)
- NRXN1 (neurexin 1)
- EEF1A2 (eukaryotic translation elongation factor 1 alpha 2)
- WNT5A (Wnt family member 5A)
- ARHGEF9 (Cdc42 guanine nucleotide exchange factor 9)
- SPTBN2 (spectrin beta, non-erythrocytic 2)
- EEF1A1 (eukaryotic translation elongation factor 1 alpha 1)
